Noonan syndrome 8
Rattus norvegicus, Rat Genome Database disease ontology annotations

A Noonan syndrome that has material basis in caused by heterozygous mutation in the RIT1 gene on chromosome 1q22.

Identifier: DOID:0060586
Synonyms: NS8; RIT1-RELATED CONDITION
Parent terms: is a autosomal dominant disease; is a Noonan syndrome
Evidence codes: ISO sequence orthology; ISS sequence or structural similarity

Genes annotated directly (1):
- Rit1 (Ras-like without CAAX 1): ISO from OMIM; ISO from ClinVar PMID:17576681; ISS from MouseDO
